D-galactonate:proton symporter activity
Escherichia coli K-12, Gene Ontology annotations

Enables the transfer of a solute or solutes from one side of a membrane to the other according to the reaction: D-galactonate(out) + H+(out) = D-galactonate(in) + H+(in).

Identifier: GO:0042881
Parent terms: is a carbohydrate:proton symporter activity; is a secondary active monocarboxylate transmembrane transporter activity; is a aldonate transmembrane transporter activity
Aspect: molecular function
Evidence codes: IDA direct assay

Genes annotated directly (1):
- dgoT (D-galactonate:H(+) symporter): enables, IDA PMID:31083648
